Organism: Drosophila melanogaster
Source: FlyEnrichr library GO Biological Process GeneRIF Predicted zscore
Set type: genes predicted for the term from their co-expression with genes already linked to it

Genes (12):
BoYb, BubR1, cmet, cnk, Cyfip, hyd, Klp67A, mof, PolG1, scny, sti, Sym

Gene set: metal ion transport (GO:0030001)
